GO term: oxidoreductase activity, acting on single donors with incorporation of molecular oxygen
Species: Bos taurus
Database: Gene Ontology annotations
Description: Catalysis of an oxidation-reduction (redox) reaction in which hydrogen or electrons are transferred from one donor, and molecular oxygen is incorporated into a donor.
Identifier: GO:0016701
Parent terms: is a oxidoreductase activity
Child terms with annotated genes: oxidoreductase activity, acting on single donors with incorporation of molecular oxygen, incorporation of two atoms of oxygen (23); inositol oxygenase activity (1)
Aspect: molecular function
Evidence codes: IEA electronic annotation

Genes annotated directly (2):
- HPD (4-hydroxyphenylpyruvate dioxygenase): enables, IEA
- HPDL (4-hydroxyphenylpyruvate dioxygenase like): enables, IEA

Further genes annotated to more specific terms (22):
- ALOXE3 (arachidonate lipoxygenase 3)
- MIOX (myo-inositol oxygenase)
- TDO2 (tryptophan 2,3-dioxygenase)
- PTGS1 (prostaglandin-endoperoxide synthase 1)
- HAAO (3-hydroxyanthranilate 3,4-dioxygenase)
- ALOX12 (arachidonate 12-lipoxygenase, 12S type)
- ADO (2-aminoethanethiol dioxygenase)
- HGD (homogentisate 1,2-dioxygenase)
- CDO1 (cysteine dioxygenase type 1)
- ALOX12E (arachidonate lipoxygenase, epidermal)
- IDO2 (indoleamine 2,3-dioxygenase 2)
- IDO1 (indoleamine 2,3-dioxygenase 1)
- ADI1 (acireductone dioxygenase 1)
- ALOX12B (arachidonate 12-lipoxygenase, 12R type)
- ALOX5 (arachidonate 5-lipoxygenase)
- RPE65 (retinoid isomerohydrolase RPE65)
- PTGS2 (prostaglandin-endoperoxide synthase 2)
- ALOX15 (arachidonate 15-lipoxygenase)
- BCO2 (beta-carotene oxygenase 2)
- ALOX15B (arachidonate 15-lipoxygenase type B)
- BCO1 (beta-carotene oxygenase 1)
- ETHE1 (ETHE1 persulfide dioxygenase)
